# protein lipidation (GO:0006497)

Organism: Caenorhabditis elegans
Source: WormEnrichr library GO Biological Process AutoRIF
Set type: genes linked to the term through PubMed papers that mention both

Genes (15):
M57.2 vps-39 lgg-1 atg-3 atg-4.2 atf-6 spe-10 pek-1 rab-7 lgg-2 xbp-1 K07C5.2 atg-4.1 bec-1 atg-7
